# Neuron projection terminus

Organism: Homo sapiens
Source: Enrichr library Jensen COMPARTMENTS
Set type: proteins located in a subcellular compartment
Resource: http://compartments.jensenlab.org/

Genes (123):
- AAK1 (AP2 associated kinase 1)
- ADCYAP1 (adenylate cyclase activating polypeptide 1)
- ADORA1 (adenosine A1 receptor)
- ADRA2C (adrenoceptor alpha 2C)
- AP1S1 (adaptor related protein complex 1 subunit sigma 1)
- AP2M1 (adaptor related protein complex 2 subunit mu 1)
- AP3D1 (adaptor related protein complex 3 subunit delta 1)
- APP (amyloid beta precursor protein)
- ATP6V0D1 (ATPase H+ transporting V0 subunit d1)
- BSN (bassoon presynaptic cytomatrix protein)
- CABP4 (calcium binding protein 4)
- CAD (carbamoyl-phosphate synthetase 2, aspartate transcarbamylase, and dihydroorotase)
- CALB1 (calbindin 1)
- CALB2 (calbindin 2)
- CALCA (calcitonin related polypeptide alpha)
- CCK (cholecystokinin)
- CDH8 (cadherin 8)
- CHRM1 (cholinergic receptor muscarinic 1)
- CHRM2 (cholinergic receptor muscarinic 2)
- CHRM3 (cholinergic receptor muscarinic 3)
- CNGB1 (cyclic nucleotide gated channel subunit beta 1)
- CPLX1 (complexin 1)
- CPLX2 (complexin 2)
- CRHBP (corticotropin releasing hormone binding protein)
- DGKI (diacylglycerol kinase iota)
- DLG4 (discs large MAGUK scaffold protein 4)
- DMD (dystrophin)
- DNAJC5 (DnaJ heat shock protein family (Hsp40) member C5)
- DPYSL2 (dihydropyrimidinase like 2)
- DRD2 (dopamine receptor D2)
- ELK1 (ETS transcription factor ELK1)
- EPHA4 (EPH receptor A4)
- FKBP1A (FKBP prolyl isomerase 1A)
- FLRT1 (fibronectin leucine rich transmembrane protein 1)
- FMR1 (fragile X messenger ribonucleoprotein 1)
- FSTL3 (follistatin like 3)
- GHRH (growth hormone releasing hormone)
- GLUL (glutamate-ammonia ligase)
- GNRH1 (gonadotropin releasing hormone 1)
- GOT1 (glutamic-oxaloacetic transaminase 1)
- GPER1 (G protein-coupled estrogen receptor 1)
- GRIK2 (glutamate ionotropic receptor kainate type subunit 2)
- GRIK3 (glutamate ionotropic receptor kainate type subunit 3)
- GRIK5 (glutamate ionotropic receptor kainate type subunit 5)
- GRIN1 (glutamate ionotropic receptor NMDA type subunit 1)
- HCN3 (hyperpolarization activated cyclic nucleotide gated potassium channel 3)
- HNRNPR (heterogeneous nuclear ribonucleoprotein R)
- ILK (integrin linked kinase)
- ITGA2 (integrin subunit alpha 2)
- KCNA1 (potassium voltage-gated channel subfamily A member 1)
- KCNA2 (potassium voltage-gated channel subfamily A member 2)
- KCNA6 (potassium voltage-gated channel subfamily A member 6)
- KCNAB2 (potassium voltage-gated channel subfamily A regulatory beta subunit 2)
- KCNC2 (potassium voltage-gated channel subfamily C member 2)
- KCNC4 (potassium voltage-gated channel subfamily C member 4)
- KCNIP3 (potassium voltage-gated channel interacting protein 3)
- KCNK2 (potassium two pore domain channel subfamily K member 2)
- LRRK2 (leucine rich repeat kinase 2)
- MACO1 (macoilin 1)
- MME (membrane metalloendopeptidase)
- MOB2 (MOB kinase activator 2)
- NAPA (NSF attachment protein alpha)
- NMU (neuromedin U)
- NPFF (neuropeptide FF-amide peptide precursor)
- NTRK2 (neurotrophic receptor tyrosine kinase 2)
- NTS (neurotensin)
- NTSR1 (neurotensin receptor 1)
- OPHN1 (oligophrenin 1)
- OPRD1 (opioid receptor delta 1)
- OPRK1 (opioid receptor kappa 1)
- OXT (oxytocin/neurophysin I prepropeptide)
- P2RX3 (purinergic receptor P2X 3)
- P2RX4 (purinergic receptor P2X 4)
- PACSIN1 (protein kinase C and casein kinase substrate in neurons 1)
- PDYN (prodynorphin)
- PENK (proenkephalin)
- PFN2 (profilin 2)
- PNOC (prepronociceptin)
- POLG (DNA polymerase gamma, catalytic subunit)
- PRSS12 (serine protease 12)
- PTPRN (protein tyrosine phosphatase receptor type N)
- PTPRN2 (protein tyrosine phosphatase receptor type N2)
- PVALB (parvalbumin)
- RAB3A (RAB3A, member RAS oncogene family)
- RAB5A (RAB5A, member RAS oncogene family)
- RAB7A (RAB7A, member RAS oncogene family)
- RGS10 (regulator of G protein signaling 10)
- RNF40 (ring finger protein 40)
- SCRG1 (stimulator of chondrogenesis 1)
- SEPTIN5 (septin 5)
- SEPTIN6 (septin 6)
- SLC17A8 (solute carrier family 17 member 8)
- SLC18A1 (solute carrier family 18 member A1)
- SLC18A2 (solute carrier family 18 member A2)
- SLC18A3 (solute carrier family 18 member A3)
- SLC32A1 (solute carrier family 32 member 1)
- SLC9A6 (solute carrier family 9 member A6)
- SNCA (synuclein alpha)
- SRI (sorcin)
- SRSF10 (serine and arginine rich splicing factor 10)
- STX3 (syntaxin 3)
- STX6 (syntaxin 6)
- STXBP1 (syntaxin binding protein 1)
- SV2A (synaptic vesicle glycoprotein 2A)
- SYN1 (synapsin I)
- SYNGR1 (synaptogyrin 1)
- SYNJ1 (synaptojanin 1)
- SYP (synaptophysin)
- SYT1 (synaptotagmin 1)
- SYT7 (synaptotagmin 7)
- TANC1 (tetratricopeptide repeat, ankyrin repeat and coiled-coil containing 1)
- TBC1D24 (TBC1 domain family member 24)
- TH (tyrosine hydroxylase)
- TULP1 (TUB like protein 1)
- UCHL1 (ubiquitin C-terminal hydrolase L1)
- UCN (urocortin)
- UCN3 (urocortin 3)
- UNC13A (unc-13 homolog A)
- UNC13B (unc-13 homolog B)
- UNC13C (unc-13 homolog C)
- VAMP1 (vesicle associated membrane protein 1)
- VAMP2 (vesicle associated membrane protein 2)
- VTI1A (vesicle transport through interaction with t-SNAREs 1A)
